GO term: intracellular manganese ion homeostasis
Species: Caenorhabditis elegans
Database: Gene Ontology annotations
Description: A homeostatic process involved in the maintenance of a steady state level of manganese ions within a cell.
Identifier: GO:0030026
Synonyms: cellular manganese ion homeostasis
Parent terms: is a intracellular monoatomic cation homeostasis; is a manganese ion homeostasis
Aspect: biological process
Evidence codes: IBA biological aspect of ancestor

Genes annotated directly (3):
- smf-1 (NRAMP-like transporter smf-1): involved in, IBA
- smf-2 (NRAMP-like transporter smf-2): involved in, IBA
- smf-3 (NRAMP-like transporter smf-3): involved in, IBA
